# AGGAGCU

Organism: Homo sapiens
Source: miEAA, miRBase Seed family mature

microRNAs (3):
hsa-miR-28-5p, hsa-miR-3139, hsa-miR-708-5p
